GO term: SAGA-type complex
Species: Mus musculus
Database: Gene Ontology annotations
Description: A histone acetyltransferase complex that acetylates nucleosomal histones H2B, H3, or H4 and is required for the expression of a subset of Pol II-transcribed genes. This complex includes the acetyltransferases GCN5/KAT2A or PCAF/KAT2B, several proteins of the ADA, SGF and SPT families, and several TBP-associate proteins (TAFs).
Identifier: GO:0070461
Synonyms: SAGA family complex
Parent terms: is a histone acetyltransferase complex
Child terms with annotated genes: SAGA complex (25); transcription factor TFTC complex (18); SLIK (SAGA-like) complex (2); ATAC complex (14)
Aspect: cellular component
Evidence codes: IBA biological aspect of ancestor; IEA electronic annotation; ISO sequence orthology; ISS sequence or structural similarity

Genes annotated directly (7):
- Atxn7l3 (ataxin 7-like 3): part of, IEA
- Eny2 (ENY2 transcription and export complex 2 subunit): part of, IEA
- Sgf29 (SAGA complex associated factor 29): part of, ISS; IEA; ISO
- Supt20 (SPT20 SAGA complex component): part of, ISO
- Tada1 (transcriptional adaptor 1): part of, IEA
- Tada2a (transcriptional adaptor 2A): part of, IBA
- Tada2b (transcriptional adaptor 2B): part of, IEA; ISO

Further genes annotated to more specific terms (32):
Atxn7, Taf4, Taf6, Supt3, Taf5l, Map3k7, Taf5, Taf10, Kat14, Pole4, Dr1, Wdr5, Taf9b, Kat2a, Taf6l, Gm61616, Taf7, Taf12, Zzz3, Yeats2, Pole3, Supt7l, Trrap, Taf9, Gm61617,
Sf3b5, Usp22, Sf3b3, Tada3, Kat2b, Mbip, Taf2
